Cataplexy
Homo sapiens, Enrichr library DisGeNET

Set type: genes associated with a disease
Resource: https://www.disgenet.org

Genes (31):
- SLC18A3 (solute carrier family 18 member A3)
- CSF2 (colony stimulating factor 2)
- PSG5 (pregnancy specific beta-1-glycoprotein 5)
- HCRT (hypocretin neuropeptide precursor)
- HLA-DRB5 (major histocompatibility complex, class II, DR beta 5)
- TNFSF4 (TNF superfamily member 4)
- TRIB2 (tribbles pseudokinase 2)
- TEAD4 (TEA domain transcription factor 4)
- LEP (leptin)
- MOG (myelin oligodendrocyte glycoprotein)
- GNAO1 (G protein subunit alpha o1)
- CPT1B (carnitine palmitoyltransferase 1B)
- HLA-DQB1 (major histocompatibility complex, class II, DQ beta 1)
- ACHE (acetylcholinesterase (Yt blood group))
- CHKB (choline kinase beta)
- REM1 (RRAD and GEM like GTPase 1)
- UBXN2B (UBX domain protein 2B)
- HLA-DQB2 (major histocompatibility complex, class II, DQ beta 2)
- LAMC2 (laminin subunit gamma 2)
- CTSH (cathepsin H)
- ZNF365 (zinc finger protein 365)
- P2RY11 (purinergic receptor P2Y11)
- TG (thyroglobulin)
- HLA-DRB1 (major histocompatibility complex, class II, DR beta 1)
- NPC1 (NPC intracellular cholesterol transporter 1)
- SLC5A7 (solute carrier family 5 member 7)
- KCNA1 (potassium voltage-gated channel subfamily A member 1)
- RBM45 (RNA binding motif protein 45)
- NPC2 (NPC intracellular cholesterol transporter 2)
- CHAT (choline O-acetyltransferase)
- DNMT1 (DNA methyltransferase 1)
